# GO0032725 positive regulation of granulocyte macrophage colony stimulating factor production

Organism: Homo sapiens
Source: miEAA, miRWalk GO mature

microRNAs (4):
- hsa-let-7d-5p
- hsa-miR-204-5p
- hsa-miR-21-5p
- hsa-miR-346
